TRPV1 (Homo sapiens): relations recorded in curated interaction databases

TRPV1 interacts with AKAP5 (BioGRID) [PMID 18701070]; CALM1 (BioGRID/HPRD) [PMID 12808128]; CALM2 (BioGRID/HPRD) [PMID 12808128]; CALM3 (BioGRID/HPRD) [PMID 12808128]; CBL (BioGRID) [PMID 19155296]; EGFR (BioGRID) [PMID 19155296]; HNRNPH1 (BioGRID) [PMID 26760575]; ITCH (HPRD) [PMID 17110928]; OS9 (BioGRID/HPRD) [PMID 17932042]; PRKCE (HPRD) [PMID 14523239]; SNAPIN (BioGRID) [PMID 15066994]; SYT9 (BioGRID/HPRD) [PMID 15066994]; TRIM67 (BioGRID) [PMID 36215168]; TRPV2 (HPRD) [PMID 16115206]; TRPV4 (HPRD) [PMID 17932042].